Organism: Homo sapiens
Source: Probes & Drugs

Targets (4):
- HTT (huntingtin): biochemical pActivity 4.45
- NPSR1 (neuropeptide S receptor 1): biochemical pActivity 4.6
- PTPN11 (protein tyrosine phosphatase non-receptor type 11): biochemical pActivity 5.0
- TGR: biochemical pActivity 4.3

Compound: WAY-624059
